Organism: Homo sapiens
Source: Harmonizome dataset GO Biological Process Annotations
Set type: biological process
Association: gene-biological process associations from curated gene annotations
Measurement: association by literature curation

Genes (9):
YBX3, CASP8, ARHGEF2, BIRC2, FADD, RBCK1, SLC25A4, BIRC3, MAP3K7

Gene list: negative regulation of necroptotic process
Any process that decreases the rate, frequency or extent of a necroptotic process, a necrotic cell death process that results from the activation of endogenous cellular processes, such as signaling involving death domain receptors or Toll-like receptors. (Gene Ontology, GO_0060546)
Link: http://amigo.geneontology.org/amigo/term/GO:0060546
